Pathway: pyridoxal 5,-phosphate salvage
Species: Homo sapiens
Database: HumanCyc, ConsensusPathDB

Genes (5):
PHOSPHO2 PNPO PDXP ALPI PDXK
